# aggressive periodontitis

Organism: Mus musculus
Source: Rat Genome Database disease ontology annotations
Evidence codes: IAGP association of genotype and phenotype; ISO sequence orthology

A periodontitis that is characterized by rapid attachment loss and bone destruction in the presence of little local factors such as dental plaque and dental calculus resulting in inflammation and a loss of periodontium.

Genes annotated directly (14):
- Ccr2 (C-C motif chemokine receptor 2): susceptibility, ISO PMID:21264360
- Ctsc (cathepsin C): ISO from CTD; ISO from ClinVar PMID:10581027
- Il2 (interleukin 2): ISO PMID:21730256
- Ccl2 (C-C motif chemokine ligand 2): susceptibility, ISO PMID:21264360
- Ppia (peptidylprolyl isomerase A): ISO PMID:27176139
- Brinp3 (bone morphogenetic protein/retinoic acid inducible neural specific 3): ISO PMID:20383335
- Il10 (interleukin 10): ISO PMID:28662328; ISO PMID:28868949
- Gstt1 (glutathione S-transferase, theta 1): ISO PMID:17524385
- Col1a1 (collagen, type I, alpha 1): ISO PMID:15081423
- Gstm1 (glutathione S-transferase, mu 1): ISO PMID:17524385
- Il6 (interleukin 6): ISO PMID:28662328
- Il1r2 (interleukin 1 receptor, type II): ISO PMID:18315432; ISO PMID:24818754
- Crp (C-reactive protein, pentraxin-related): ISO PMID:16013223
- Postn (periostin, osteoblast specific factor): IAGP from MouseDO

Identifier: DOID:1474
Synonyms: circumpubertal periodontitis; early-onset periodontitis; JP; JPD; Juvenile Periodontitis; PPP
Parent terms: is a periodontitis
Child terms with annotated genes: aggressive periodontitis 1 (1)
